Organism: Mus musculus
Source: Enrichr library Allen Brain Atlas
Set type: genes expressed above or below the brain average in a brain structure
Resource: http://www.brain-map.org/

Up-regulated or higher (301):
Nlrp9b, Sycp3, Rhag, Zfp341, Bnipl, Ptprm, Cetn2, Ifngr1, Ccdc110, Awat1, Tead4, Sema3b, Sncg, Cndp1, Derl3, Gtf3a, Myh7, Bpifa3, C1qtnf6, Tas2r138, Gimap8, Slc6a18, Zdhhc21, Mrgprg, Casp8ap2,
Kcnmb2, Klf6, Arhgap42, Vrtn, Gbp2, C9ORF64, C10ORF62, Tph2, Lgr5, Wnt2b, Dmrta1, Srp68, Cda, Gsdmd, Tnni3k, Lrp2, KIAA0391, Oasl2, Prodh2, Tjp3, Usp40, Xpnpep2, Ccdc8, Fmn1, Ift74,
Kat5, Gemin5, Taar5, UTP14C, Kcp, Cd46, Aicda, KIAA1324L, Bcar1, Dnase1, Mindy1, Spaca7, Chrnb3, Rbm4b, Msgn1, Thada, Tex28, C4ORF51, Gbx2, Thumpd2, Gba1, Mrgpre, Eif4ebp3, Katna1, Pcdhb1,
Slc40a1, Krt4, Fam174a, Ppp1r27, Gpr139, Hpx, Pou4f3, Fggy, Frg1, Sema4f, Ucp3, Hoxd10, Tbx15, Phldb2, Gab1, Fam170a, Ggct, ZNF665, Irgm1, Wdr72, Usp50, Phox2a, Pcnx3, Abhd10, Saxo1,
Elf4, Or2t6, Tmem54, Map4k5, Ttbk1, Mcm6, Zbtb6, Agr2, Slc26a3, Lrriq4, Rnf222, Leprot, Rasgrp3, Hmx1, Dis3l, Zfp786, Nodal, Cabyr, Klhl8, C4ORF19, Gpr183, Cabp4, Prrg4, Fam170b, Nr2c1,
Ppy, Qprt, Ints11, Irak3, Patl2, Ddb2, Nmrk1, Spint4, Greb1l, Emd, Egf, Vwa5b1, Tut4, Actr5, Zfp3, Il12rb1, Tbata, Frmd4b, ZNF208, Or10v1, Hilpda, Ddx11, Znrd2, Traf7, Or2c1,
Zfx, Prss35, Ift54, She, Lyg2, Nr1h3, Klhl15, Wnt4, Bend3, St8sia4, Birc3, Pear1, Fbxo17, Pkd2l1, Spn, Sctr, Mki67, Lcn9, Slc10a5, Il10ra, Umodl1, Zfp503, Lrr1, Klhl25, Gabrr1,
Ptprt, Ifng, Prr9, Mcm3, Cpxm1, Mast4, Alx1, Slc1a7, Dpysl4, Parvb, Popdc2, Ly6g6d, C10ORF2, Mospd3, Phkg1, Tex13b, Rcl1, Ndst2, Tbx21, Hmgb4, Slc24a4, Btnl9, Rnf7, Armcx5, Igf1,
Pou4f1, Setbp1, Ano2, Aif1, Irak1bp1, Atp2c2, Cd80, Frs3, Olig3, Pop7, Pde8a, Pcdhga2, C1ORF74, H3c8, Wbp2nl, Aldh1a3, Ccne2, Gphb5, C1ORF68, Papss2, Tmc1, Gsx2, Rbm19, Paqr8, Or1d2,
Slamf1, Psapl1, Tshb, Acaca, Rbbp5, Trpv1, Apoa1, Stx17, Dsc2, Traf3, VN1R4, Upk1b, Axin1, Heatr5a, Scn7a, Ttc34, Cyp7a1, C16ORF78, Plac8, Pask, Mc3r, ZNF189, Lrrc8a, Lman1l, Ciao2a,
Ptcra, Ube2w, Atp1b4, Pkd1l2, Psma8, Spon2, Pot1a, Taok2, Gramd2b, Pus3, Tfpi, Adam29, Ccdc34, Or10j5, Jkamp, Tnnt2, Samd15, Npc1l1, LOC730159, Hspa12b, Kcnrg, Mavs, Colec11, Tmc4, Kiss1,
Tmem192, Apcs, LOC100505478, Galnt1, Sgpp1, Dus4l, Il6ra, Crbn, Tmem171, Prpf3, Cd3e, Mpp4, Tpmt, TAS2R4, Ocm, Pfkfb1, Engase, Slc35f2, Foxa3, Galntl5, Ephb4, Syce2, Gpr45, Prpsap1, Krt35,
Bicc1

Down-regulated or lower (300):
Abhd13, Acot1, Acss1, Agbl5, Agpat1, Agrp, Agxt, Ahsa1, AKR1C4, Alas1, Aldh3a2, Alk, Mak, Amotl2, Angel1, Ankrd45, Ap4e1, Apold1, Appl1, Areg, Arhgap23, Armc1, Aspn, Aspscr1, Asrgl1,
Atf7ip, Atp6v1e2, Bcar3, Bcl9, Bhmt, Bicdl2, Btg2, C10ORF54, C11ORF30, C11ORF68, C16ORF91, C1ORF111, C1qa, C1qc, C2cd2l, C2ORF70, C7ORF25, C8g, Cabp5, Capg, Casp6, Cbfa2t3, Ccdc57, Ccl24, Ccnb3,
Ccnl2, Cd200r1l, Cd47, Cdc42se1, Cdk7, Cdx1, Cenpe, Cenpt, Chrna10, Chrnd, Chrng, Cilk1, Clic3, Cnfn, Commd7, Copb1, Cox18, Cpt1b, Cryz, Cstf3, Ctps2, Ctsf, Ctu1, Dcaf12, Dctn5,
Ddx39b, Depdc1a, Dnaaf4, Dnai4, Dph3, Dtx3, Dtx4, Dusp29, Ednrb, Eef2kmt, Efcab6, Eif4b, Emilin1, Eng, Epyc, Esam, Esco1, Etv4, Eya3, FAHD2B, Fam133b, Fam20a, Fam20b, Fam32a, Fam81a,
Fbxl8, Fbxo4, Fgf3, Fgfbp1, Fmod, Frmd8, FUT10, Gata5, Gdpd2, Gjd3, Gnb4, Gpbp1, Gpr162, Gtf2a1, Hacl1, Hacl2, Hmg20a, HMP19, Hnrnph3, Hp, Htra4, Hvcn1, Icos, Ifit1bl2, Ifrd1,
Igfals, Il31ra, Inpp1, Itih4, Kcnf1, Kcnh5, Kcnip3, Kcnj9, Kcnk16, Kcnk18, Kdelr1, Kdm3a, Kdm5b, Kif11, Kif2b, Krt20, Krtcap3, Lancl1, Laptm5, Lcn2, Lenep, LOC100505767, Lonrf3, Loxl1, Lpp,
Lrrc40, Lsm11, Ltbp1, Ltbp4, Map3k15, Metap2, Mettl25b, Mmrn1, Mpp3, Mprip, Mpv17l2, Mrps17, Mtfr1, Myo3a, Myom1, Myt1l, Naa35, Nck1, Nedd4l, Neu3, Ngef, Nme6, Noto, Npepps, Nr2f2,
Ntn1, Nup107, Nup50, Nup88, Nusap1, Olfml3, Or10s1, OR13C8, Osbp2, P3h3, Pawr, Pcdhga10, Pcdhgb5, Pde6a, Pdxp, Pdzd4, Per2, Pgls, Pigyl, Pik3r6, Pirb, Plagl1, Plec, Pogk, Pole,
Prdm16, Prom2, Prr11, Prr3, Prrc2a, Ptk2, Ptprz1, Qrfpr, Rab17, Rbbp7, Rcn3, Rfwd3, Rfx4, Rnase4, Rnf133, Rnf5, Rnf8, Rpl21, Rpl37, Rrs1, Rtbdn, S100a8, Scn5a, Sec22a, Sec61a1,
Sesn2, Set, Sfrp5, Sh3rf2, Siglecl1, Sike1, Sirt6, Six6, Slc10a2, Slc17a7, Slc17a9, Slc19a3, Slc27a1, Slc28a1, Slc46a3, Slc6a1, Slc7a11, Smtnl1, Snx18, Sowahd, Sqor, St14, St6gal1, St8sia2, Stx3,
Sugp2, Svbp, Sys1, Syt6, Tcea1, Tecpr1, Tent5b, Tia1, Tjp2, Tm4sf1, Tmc8, Tmem150a, Tmprss11e, Tnpo1, Trappc9, Trem2, Tril, Trim40, Trpa1, Tspan15, Ttc13, Ttc23l, Ttyh1, U2af2, Ube2i,
Ubox5, Ugt1a1, Unc45a, Usp26, Usp51, Utp11, Utp23, Vamp7, Vegfa, Vmac, Vps45, Wasf2, Wdr83, Whr1, Wipi1, Zdhhc7, Zfp14, Zfp426, Zfp629, Zmat1, ZNF184, ZNF416, ZNF648, ZNF7, ZNF705A

Gene list: intermediate part of r7B
